Organism: Mus musculus
Source: Gene Ontology annotations
Aspect: biological process
Evidence codes: IMP mutant phenotype; ISO sequence orthology

Genes annotated directly (3):
- Dusp3 (dual specificity phosphatase 3 (vaccinia virus phosphatase VH1-related)): involved in, ISO
- Ptpn2 (protein tyrosine phosphatase, non-receptor type 2): involved in, IMP PMID:14966296
- St6gal1 (beta galactoside alpha 2,6 sialyltransferase 1): involved in, ISO

Further genes annotated to more specific terms (43):
- AI182371 (expressed sequence AI182371)
- Aif1 (allograft inflammatory factor 1)
- Angpt2 (angiopoietin 2)
- C5ar2 (complement component 5a receptor 2)
- Ccl2 (C-C motif chemokine ligand 2)
- Ccn3 (cellular communication network factor 3)
- Coro1b (coronin, actin binding protein 1B)
- Cxcl13 (C-X-C motif chemokine ligand 13)
- Cyp19a1 (cytochrome P450, family 19, subfamily a, polypeptide 1)
- Dpp4 (dipeptidylpeptidase 4)
- Dusp1 (dual specificity phosphatase 1)
- Gpr18 (G protein-coupled receptor 18)
- Grem1 (gremlin 1, DAN family BMP antagonist)
- Gstp1 (glutathione S-transferase, pi 1)
- Gstp2 (glutathione S-transferase, pi 2)
- Hc (hemolytic complement)
- Hdac6 (histone deacetylase 6)
- Hrg (histidine-rich glycoprotein)
- Klrk1 (killer cell lectin-like receptor subfamily K, member 1)
- Mif (macrophage migration inhibitory factor (glycosylation-inhibiting factor))
- Mmp28 (matrix metallopeptidase 28 (epilysin))
- Nbl1 (NBL1, DAN family BMP antagonist)
- Notch1 (notch 1)
- Nrp1 (neuropilin 1)
- Padi2 (peptidyl arginine deiminase, type II)
- Plxna3 (plexin A3)
- Ptgr1 (prostaglandin reductase 1)
- Rin3 (Ras and Rab interactor 3)
- Robo1 (roundabout guidance receptor 1)
- Robo2 (roundabout guidance receptor 2)
- Ryk (receptor-like tyrosine kinase)
- Sema3a (sema domain, immunoglobulin domain (Ig), short basic domain, secreted, (semaphorin) 3A)
- Sema3f (sema domain, immunoglobulin domain (Ig), short basic domain, secreted, (semaphorin) 3F)
- Sema5a (sema domain, seven thrombospondin repeats (type 1 and type 1-like), transmembrane domain (TM) and short cytoplasmic domain, (semaphorin) 5A)
- Slamf8 (SLAM family member 8)
- Slit1 (slit guidance ligand 1)
- Slit2 (slit guidance ligand 2)
- Stap1 (signal transducing adaptor family member 1)
- Thbs1 (thrombospondin 1)
- Tnfaip6 (tumor necrosis factor alpha induced protein 6)
- Wnt3 (WNT family member 3)
- Wnt3a (WNT family member 3A)
- Wnt5a (WNT family member 5A)

GO term: negative regulation of chemotaxis
Any process that stops, prevents, or reduces the frequency, rate or extent of the directed movement of a motile cell or organism in response to a specific chemical concentration gradient.
Identifier: GO:0050922
Synonyms: down regulation of chemotaxis; down-regulation of chemotaxis; downregulation of chemotaxis
Parent terms: is a negative regulation of response to external stimulus; is a negative regulation of locomotion; is a regulation of chemotaxis
Regulates: negatively regulates chemotaxis
Child terms with annotated genes: negative regulation of leukocyte chemotaxis (20); negative regulation of axon extension involved in axon guidance (11); negative regulation of negative chemotaxis (2); negative regulation of positive chemotaxis (2); negative regulation of smooth muscle cell chemotaxis (5); negative regulation of axon guidance (1); negative regulation of cell chemotaxis to fibroblast growth factor (1); negative regulation of endothelial cell chemotaxis (4)
